# DNA biosynthetic process

Organism: Nakaseomyces glabratus CBS 138
Source: Gene Ontology annotations
Aspect: biological process
Evidence codes: IEA electronic annotation

The biosynthetic process resulting in the formation of DNA.

Genes annotated directly (2):
- CAGL0I03410g: acts upstream of or within, IEA
- LIG4: acts upstream of or within, IEA

Further genes annotated to more specific terms (7):
CAGL0B03707g CAGL0D01716g CAGL0F02959g CAGL0L07348g CAGL0M02035g EST2 TLC1

Identifier: GO:0071897
Synonyms: DNA anabolism; DNA biosynthesis; DNA formation; DNA synthesis
Parent terms: is a DNA metabolic process; is a nucleic acid biosynthetic process
Child terms with annotated genes: DNA synthesis involved in DNA repair (2); RNA-templated DNA biosynthetic process (2); DNA synthesis involved in DNA replication (3)
